Organism: Macaca mulatta
Source: Gene Ontology annotations
Aspect: biological process
Evidence codes: IEA electronic annotation

Genes annotated directly (1):
- MAMU-DRA (major histocompatibility complex, class II, DR alpha): involved in, IEA

GO term: antigen processing and presentation of endogenous peptide antigen via MHC class II
The process in which an antigen-presenting cell expresses a peptide antigen of endogenous origin on its cell surface in association with an MHC class II protein complex. The peptide antigen is typically, but not always, processed from a whole protein.
Identifier: GO:0002491
Synonyms: endogenous peptide antigen processing and presentation via MHC class II
Parent terms: is a antigen processing and presentation of endogenous peptide antigen; is a antigen processing and presentation of peptide antigen via MHC class II
